Organism: Homo sapiens
Source: Rat Genome Database disease ontology annotations
Evidence codes: EXP inferred from experiment; IAGP association of genotype and phenotype; ISS sequence or structural similarity

Genes annotated directly (1):
- ERCC5 (ERCC excision repair 5, endonuclease): EXP from CTD; IAGP from OMIM; ISS from MouseDO

Disease: xeroderma pigmentosum group G
A xeroderma pigmentosum that has material basis in homozygous or compound heterozygous mutation in the ERCC5 gene on chromosome 13q33.
Identifier: DOID:0110849
Synonyms: xeroderma pigmentosum, complementation group G; XP7; XPG; XPGC; XP, group G
Parent terms: is a xeroderma pigmentosum
